Agouti-related protein (AGRP)
Therapeutic Target Database, clinical trial target

Gene: AGRP
Synonyms: Agouti-related peptide; Agouti related protein; AGRP
Class: Agouti protein
Function: Plays a role in weight homeostasis. Involved in the control of feeding behavior through the central melanocortin system. Acts as alpha melanocyte-stimulating hormone antagonist by inhibiting cAMP production mediated by stimulation of melanocortin receptors within the hypothalamus and adrenal gland. Has very low activity with MC5R. Is an inverse agonist for MC3R and MC4R being able to suppress their constitutive activity. It promotes MC3R and MC4R endocytosis in an arrestin-dependent manner.

Drugs by highest clinical status
Phase 2: TTP435 (inhibitor)
